Gene set: WP_OMEGA_9_FATTY_ACID_SYNTHESIS
Species: Homo sapiens
Database: MSigDB 2026.2.Hs, WikiPathways
Description: Omega 9 fatty acid synthesis
Exact source: WP4724

Members (14):
- ELOVL1 (ELOVL fatty acid elongase 1)
- FASN (fatty acid synthase)
- ELOVL2 (ELOVL fatty acid elongase 2)
- ELOVL5 (ELOVL fatty acid elongase 5)
- FADS2 (fatty acid desaturase 2)
- SCD (stearoyl-CoA desaturase)
- ACSL3 (acyl-CoA synthetase long chain family member 3)
- ELOVL3 (ELOVL fatty acid elongase 3)
- ACSL4 (acyl-CoA synthetase long chain family member 4)
- ACOT2 (acyl-CoA thioesterase 2)
- ELOVL6 (ELOVL fatty acid elongase 6)
- SCD5 (stearoyl-CoA desaturase 5)
- ACSL1 (acyl-CoA synthetase long chain family member 1)
- FADS1 (fatty acid desaturase 1)
